Set: Metformin
Species: Homo sapiens
Database: Enrichr library PhenGenI Association 2021
Set type: genes mapped to variants associated with a trait
Resource: https://www.ncbi.nlm.nih.gov/gap/phegeni

Genes (22):
AQP12A, C11orf65, GOLIM4, GRID2, KIF1A, LINC00709, LINC01247, MID1IP1, MIR3937, MRPL45P1, POLD3, RNA5SP299, SH3TC1, SILC1, SNRPFP3, SRSF1P1, STX1B, STX4, SV2B, THNSL2, TMSB4XP8, TRY-GTA12-1
